microRNA set: volume-sensitive anion channel activity (GO:0005225)
Species: Mus musculus
Database: miEAA, GO Annotations indirect mature

microRNAs (7):
mmu-miR-5110, mmu-miR-466l-3p, mmu-miR-1964-5p, mmu-miR-3470a, mmu-miR-129-5p, mmu-miR-5125, mmu-miR-3110-5p
